GO term: negative regulation of smoothened signaling pathway
Organism: Drosophila melanogaster
Source: Gene Ontology annotations
Aspect: biological process
Evidence codes: IBA biological aspect of ancestor; IDA direct assay; IEA electronic annotation; IGI genetic interaction; IMP mutant phenotype; IPI physical interaction
Any process that stops, prevents, or reduces the frequency, rate or extent of smoothened signaling.
Identifier: GO:0045879
Synonyms: down regulation of smoothened signaling pathway; down-regulation of smoothened signaling pathway; downregulation of smoothened signaling pathway; negative regulation of hedgehog signaling pathway; negative regulation of hh signaling pathway; negative regulation of smoothened signalling pathway
Parent terms: is a regulation of smoothened signaling pathway; is a negative regulation of signal transduction
Regulates: negatively regulates smoothened signaling pathway

Genes annotated directly (59):
- rdx (roadkill): involved in, IMP PMID:16651542; IMP PMID:16740475; IMP PMID:21179535; IGI with Su(fu) PMID:23216924; 5 more
- sqh (spaghetti squash): involved in, IMP PMID:26518439
- Gprk2 (G protein-coupled receptor kinase 2): involved in, IGI with fu PMID:22096079; IGI with smo PMID:22096079; IGI with ptc PMID:22096079; IGI with Su(fu) PMID:22096079
- Cul3 (Cullin 3): involved in, IMP PMID:12231629; IMP PMID:17559828; IMP PMID:26120032
- dco (discs overgrown): involved in, IMP PMID:16326393
- Su(fu) (Suppressor of fused): involved in, IGI with slmb PMID:10557210; IDA PMID:10952898; IGI with cos PMID:11090136; IDA PMID:11495917; 16 more
- PPP4R2r (Protein phosphatase 4 regulatory subunit 2-related protein): involved in, IMP PMID:19088085
- Herc4 (HECT and RLD domain containing E3 ubiquitin ligase 4): involved in, IMP PMID:31010679
- HDAC1 (Histone deacetylase 1): involved in, IMP PMID:24385484; IPI with ci PMID:24385484
- Npl4 (Nuclear protein localization 4): involved in, IMP PMID:23747190
- Gbeta76C (G protein beta subunit 76C): involved in, IGI with Gbeta13F, Smurf PMID:29930086
- Sac1 (Sac1 phosphatase): involved in, IMP PMID:20643350
- mir-10 (mir-10 stem loop): involved in, IMP PMID:35573695
- wdb (widerborst): involved in, IMP PMID:21730325
- TER94 (Transitional endoplasmic reticulum 94): involved in, IMP PMID:23747190
- mir-932 (mir-932 stem loop): involved in, IMP PMID:23453925; IMP PMID:35573695
- Pp4-19C (Protein phosphatase 19C): involved in, IMP PMID:19088085; IGI with NiPp1 PMID:21730325
- Cul4 (Cullin 4): involved in, IMP PMID:29438012; IMP PMID:29930086
- pic (piccolo): involved in, IMP PMID:29930086
- Pp2A-29B (Protein phosphatase 2A at 29B): involved in, IMP PMID:21730325
- Smurf (SMAD specific E3 ubiquitin protein ligase): involved in, IMP PMID:29438012; IMP PMID:29930086; IEA
- Cul1 (Cullin 1): involved in, IMP PMID:12231629; IMP PMID:26120032; IDA (part of negative regulation of smoothened signaling pathway) PMID:32467643
- tai (taiman): involved in, IMP PMID:39531503
- slmb (supernumerary limbs): involved in, IMP PMID:10557210; IGI with smo PMID:16386907; IGI with Pka-C1 PMID:17925225; IGI with TER94 PMID:23747190; 4 more
- cos (costa): involved in, IMP PMID:10529426; IMP PMID:10862750; IMP PMID:10952898; IMP PMID:11090136; 12 more
- UbcE2M (NEDD8-conjugating enzyme UbcE2M): involved in, IMP PMID:21931660
- fu (fused): involved in, IMP PMID:10529426; IGI with smo PMID:17182028
- tow (target of wingless): involved in, IMP PMID:19285058
- Nedd4 (Nedd4): involved in, IGI with Su(dx), Smurf PMID:29438012; IEA
- Gbeta13F (G protein beta subunit 13F): involved in, IGI with Gbeta76C, Smurf PMID:29930086
- CkIalpha (Casein kinase Ialpha): involved in, IMP PMID:12663920; IMP PMID:15592457; IMP PMID:16326393
- Ulp1 (Ulp1): involved in, IGI with smo PMID:27746045; IGI with smo PMID:28195188
- CG5504 (uncharacterized protein): involved in, IGI with ptc PMID:12783860; IPI with ptc PMID:12783860
- Pp1alpha-96A (Protein phosphatase 1alpha at 96A): involved in, IGI with NiPp1 PMID:21730325
- Pka-C1 (Protein kinase, cAMP-dependent, catalytic subunit 1): involved in, IMP PMID:10529426; IGI with smo PMID:10862750; IMP PMID:10952898; IDA PMID:11912487; 3 more
- Pka-R1 (Protein kinase, cAMP-dependent, regulatory subunit type 1): involved in, IMP PMID:10557210; IMP PMID:12231629; IGI with cos PMID:15691767
- Sulf1 (Sulfated): involved in, IMP PMID:21806980
- Pp1-13C (Protein phosphatase 1 at 13C): involved in, IGI with NiPp1 PMID:21730325
- mir-14 (mir-14 stem loop): involved in, IMP PMID:24931604; IMP PMID:35573695
- Nedd8 (Nedd8 ubiquitin like modifier): involved in, IMP PMID:12231629
- Su(dx) (Suppressor of deltex): involved in, IGI with Smurf, Nedd4 PMID:29438012
- Hrs (Hepatocyte growth factor regulated tyrosine kinase substrate): involved in, IMP PMID:24244405
- mir-958 (mir-958 stem loop): involved in, IMP PMID:35573695
- krz (kurtz): involved in, IMP PMID:21437272; IMP PMID:28195188
- ptc (patched): involved in, IDA PMID:10966113; IMP PMID:14523402; IDA PMID:14636583; IMP PMID:15592457; 12 more
- CG14182 (uncharacterized protein): involved in, IBA
- flw (flapwing): involved in, IGI with NiPp1 PMID:21730325
- Synj (Synaptojanin): involved in, IMP PMID:30541947
- mir-5 (mir-5 stem loop): involved in, IMP PMID:23085394
- sgg (shaggy): involved in, IMP PMID:11912487; IDA PMID:11955435; IGI with cos PMID:15691767
- mir-7 (mir-7 stem loop): involved in, IGI with hh, ci PMID:23667323; IMP PMID:35573695
- Gug (Grunge): involved in, IMP PMID:24385484; IPI with ci PMID:24385484
- mir-960 (mir-960 stem loop): involved in, IMP PMID:23385085; IMP PMID:35573695
- Roc1a (Regulator of cullins 1a): involved in, IMP PMID:12062088; IMP PMID:15331761
- Ufd1 (Ubiquitin fusion-degradation 1-like): involved in, IMP PMID:23747190
- Rack1 (Receptor of activated protein kinase C 1): involved in, IGI with cos PMID:32467643; IMP PMID:32467643
- eff (effete): involved in, IMP PMID:28887318
- mts (microtubule star): involved in, IMP PMID:21730325
- Uba3 (Ubiquitin-like activating enzyme 3): involved in, IMP PMID:21931660
